Organism: Homo sapiens
Source: miEAA, miRTarBase mature

microRNAs (2):
- hsa-let-7e-5p
- hsa-miR-192-5p

microRNA set: GATB
